Set: SMARCD2
Species: Homo sapiens
Database: Enrichr library huMAP
Set type: proteins that physically interact with the named protein or belong to its complex
Resource: http://proteincomplexes.org/

Genes (11):
SMARCA4 ARID1A BCL7B SMARCE1 BRD7 SS18 SMARCD3 SMARCA2 TBL1XR1 ACTL6A DPF2
